# fractionation

Organism: Homo sapiens
Source: Harmonizome dataset GeneRIF Biological Term Annotations
Set type: biological term
Association: gene-biological term associations from literature-supported statements describing functions of genes
Measurement: association by literature curation

Genes (13):
TERF2, PSMG1, TERF2IP, BACE1, SNCA, PLG, PIP4K2B, PARP1, SELENOS, RHOB, GGA3, APP, TSC2
